Organism: Homo sapiens
Source: miEAA, miRWalk GO mature

microRNAs (15):
- hsa-miR-484
- hsa-miR-15a-5p
- hsa-miR-23b-3p
- hsa-miR-16-5p
- hsa-let-7c-5p
- hsa-miR-320a-3p
- hsa-miR-103a-3p
- hsa-miR-215-5p
- hsa-miR-378a-3p
- hsa-miR-20a-5p
- hsa-miR-375-3p
- hsa-miR-1296-5p
- hsa-miR-92a-3p
- hsa-miR-192-5p
- hsa-miR-30c-2-3p

microRNA set: GO0005849 mrna cleavage factor complex
